# ncoa6

Organism: Homo sapiens
Source: Harmonizome dataset GeneRIF Biological Term Annotations
Set type: biological term
Association: gene-biological term associations from literature-supported statements describing functions of genes
Measurement: association by literature curation

nuclear receptor coactivator 6. The protein encoded by this gene is a transcriptional coactivator that can interact with nuclear hormone receptors to enhance their transcriptional activator functions. This protein has been shown to be involved in the hormone-dependent coactivation of several receptors, including prostanoid, retinoid, vitamin D3, thyroid hormone, and steroid receptors. Alternatively spliced transcript variants encoding different isoforms have been described for this gene. [provided by RefSeq, Jun 2011] (NCBI Entrez Gene Database, 23054)

Genes (8):
- CXADR (CXADR cell adhesion molecule)
- CYP2C9 (cytochrome P450 family 2 subfamily C member 9)
- CYP3A4 (cytochrome P450 family 3 subfamily A member 4)
- HNF4A (hepatocyte nuclear factor 4 alpha)
- KDM6A (lysine demethylase 6A)
- KMT2C (lysine methyltransferase 2C)
- NCOA6 (nuclear receptor coactivator 6)
- PAXIP1 (PAX interacting protein 1)
